Organism: Rattus norvegicus
Source: Gene Ontology annotations
Aspect: biological process
Evidence codes: IBA biological aspect of ancestor; IEA electronic annotation; ISO sequence orthology

Genes annotated directly (2):
- Fen1 (flap structure-specific endonuclease 1): involved in, IEA; ISO
- Rnaseh1 (ribonuclease H1): involved in, IBA

GO term: DNA replication, removal of RNA primer
Removal of the Okazaki RNA primer from the lagging strand of replicating DNA, by a combination of the actions of DNA polymerase, DNA helicase and an endonuclease.
Identifier: GO:0043137
Synonyms: Okazaki initiator RNA removal
Parent terms: is a RNA catabolic process; part of DNA replication
